GO term: U6 snRNA (adenine(43)-N6)-methyltransferase activity
Species: Rattus norvegicus
Database: Gene Ontology annotations
Description: Catalysis of the reaction: adenosine in U6 snRNA + S-adenosyl-L-methionine = H+ + N(6)-methyladenosine in U6 snRNA + S-adenosyl-L-homocysteine.
Identifier: GO:0120048
Synonyms: U6 snRNA m(6)A methyltransferase activity
Parent terms: is a snRNA methyltransferase activity
Aspect: molecular function
Evidence codes: IEA electronic annotation; ISO sequence orthology

Genes annotated directly (1):
- Mettl16 (methyltransferase 16, RNA N6-adenosine): enables, IEA; ISO
